Organism: Caenorhabditis elegans
Source: Alliance of Genome Resources disease annotations
Evidence codes: IEA electronic annotation

Associated genes (3):
- acn-1 (Inactive angiotensin-converting enzyme-related protein): implicated via orthology, IEA based on ACE (Hsa)
- mthf-1 (putative methylenetetrahydrofolate reductase (NADPH)): implicated via orthology, IEA based on MTHFR (Hsa)
- pat-3 (Integrin beta pat-3): implicated via orthology, IEA based on ITGB3 (Hsa)

Disease: non-arteritic anterior ischemic optic neuropathy
An anterior ischemic optic neuropathy that is characterized by near-complete vision loss caused by acute ischemic damage to the optic nerve due to non-inflammatory small vessel disease.
Identifier: DOID:0050864
Synonyms: NAION; non-arteritic AION; non-arteritic anterior ischaemic optic neuropathy; nonarteritic anterior ischaemic optic neuropathy; nonarteritic anterior ischemic optic neuropathy
Parent terms: is a anterior ischemic optic neuropathy
